Organism: Homo sapiens
Source: Orphanet rare diseases and associated genes

Associated genes (1):
- IFNGR1 (interferon gamma receptor 1): disease-causing germline mutation(s)

Disease: Mendelian susceptibility to mycobacterial diseases due to complete IFNgammaR1 deficiency
Mendelian susceptibility to mycobacterial diseases (MSMD) due to complete interferon gamma receptor 1 (IFN-gammaR1) deficiency is a genetic variant of MSMD characterized by a complete deficiency in IFN-gammaR1, leading to impaired IFN-gamma immunity and, consequently, to severe and often fatal infections with bacillus Calmette-Guérin (BCG) and other environmental mycobacteria (EM).
Identifier: ORPHA:99898
Parent terms: is a Autosomal recessive mendelian susceptibility to mycobacterial diseases due to a complete deficiency
